Gene set: ptprg
Organism: Homo sapiens
Source: Harmonizome dataset GeneRIF Biological Term Annotations
Set type: biological term
Association: gene-biological term associations from literature-supported statements describing functions of genes
Measurement: association by literature curation
protein tyrosine phosphatase, receptor type, G. The protein encoded by this gene is a member of the protein tyrosine phosphatase (PTP) family. PTPs are known to be signaling molecules that regulate a variety of cellular processes including cell growth, differentiation, mitotic cycle, and oncogenic transformation. This PTP possesses an extracellular region, a single transmembrane region, and two tandem intracytoplasmic catalytic domains, and thus represents a receptor-type PTP. The extracellular region of this PTP contains a carbonic anhydrase-like (CAH) domain, which is also found in the extracellular region of PTPRBETA/ZETA. This gene is located in a chromosomal region that is frequently deleted in renal cell carcinoma and lung carcinoma, thus is thought to be a candidate tumor suppressor gene. [provided by RefSeq, Jul 2008] (NCBI Entrez Gene Database, 5793)

Genes (3):
PTPRG PDGFRB PTPRZ1
